Organism: Xenopus tropicalis
Source: Alliance of Genome Resources disease annotations
Evidence codes: IEA electronic annotation

Associated genes (1):
- cyp2r1 (cytochrome P450 family 2 subfamily R member 1): implicated via orthology, IEA based on CYP2R1 (Hsa)

Disease: vitamin D-dependent rickets type 1B
A vitamin D-dependent rickets that is characterized by abnormally low levels of calcitriol and that has material basis in homozygous, compound heterozygous, or heterozygous mutation in the CYP2R1 gene on chromosome 11p15.
Identifier: DOID:0080887
Synonyms: CYP2R1-RELATED CONDITION; pseudovitamin D3 deficiency rickets due to 25-hydroxylase deficiency; selective 25-hydroxyvitamin D3 deficiency; VDDR1B; vitamin D hydroxylation-deficient rickets, type 1B
Parent terms: is a autosomal recessive disease; is a vitamin D-dependent rickets
